# P04379 Beta3 adrenergic receptor signaling pathway

Organism: Mus musculus
Source: miEAA, miRWalk Pathways mature

microRNAs (18):
- mmu-let-7b-5p
- mmu-miR-124-3p
- mmu-miR-149-5p
- mmu-miR-15a-5p
- mmu-miR-17-5p
- mmu-miR-181a-5p
- mmu-miR-19b-3p
- mmu-miR-24-3p
- mmu-miR-26a-5p
- mmu-miR-297a-5p
- mmu-miR-301b-3p
- mmu-miR-324-3p
- mmu-miR-340-5p
- mmu-miR-34b-5p
- mmu-miR-425-5p
- mmu-miR-541-5p
- mmu-miR-7b-5p
- mmu-miR-9-5p
